Organism: Saccharomyces cerevisiae S288C
Source: Gene Ontology annotations
Aspect: molecular function
Evidence codes: IBA biological aspect of ancestor; IDA direct assay; IEA electronic annotation; IMP mutant phenotype

Genes annotated directly (3):
- YHR138C (uncharacterized protein): enables, IMP PMID:9657146; IBA
- PAI3 (Pai3p): enables, IDA (has input PEP4) PMID:10655612; IDA PMID:15065849; IDA PMID:17145748; IMP PMID:2037077; 1 more
- PBI2 (Pbi2p): enables, IDA PMID:2015812; IBA; IEA

GO term: endopeptidase inhibitor activity
Binds to and stops, prevents or reduces the activity of an endopeptidase.
Identifier: GO:0004866
Parent terms: is a peptidase inhibitor activity; is a endopeptidase regulator activity
Child terms with annotated genes: aspartic-type endopeptidase inhibitor activity (1)
